sulfate binding
Homo sapiens, miEAA, miRPathDB GO Molecular function mature

microRNAs (2):
hsa-miR-199a-5p, hsa-miR-125a-5p
